Richter's syndrome
Homo sapiens, Enrichr library DisGeNET

Set type: genes associated with a disease
Resource: https://www.disgenet.org

Genes (33):
AICDA ATM BCL2 BCL6 BIRC3 BMI1 CCND1 CD38 CDKN2A DEL13Q14 FBXW7 IGH IGHD6-13 IGHJ5 IGHV3-69-1 IGHV3OR16-7 IGHV4-39 IGL ITGA4 LOC102723407 LRP4 MLH1 MYC NOTCH1 OSM
PLCG1 SF3B1 SLC35B2 SLC3A2 SLC7A4 TK1 TP53 ZAP70
